GO term: 3-dehydroquinate dehydratase activity
Species: Candida tropicalis MYA-3404
Database: Gene Ontology annotations
Description: Catalysis of the reaction: 3-dehydroquinate = 3-dehydroshikimate + H2O.
Identifier: GO:0003855
Parent terms: is a hydro-lyase activity
Aspect: molecular function
Evidence codes: IEA electronic annotation

Genes annotated directly (2):
- DQD1 (Dqd1p): enables, IEA
- ARO1 (Aro1p): enables, IEA
